Structure: larval sessile hemocyte
Species: Drosophila melanogaster
Database: Alliance of Genome Resources curated wild-type expression
Description: A hemocyte that is not freely circulating, but is attached to the inner surface of the integument or attached to the imaginal discs. Sessile hemocyte islets are segmentally distributed and often located near crystal cells or along the posterior region of the dorsal vessel, concentrated in 2 denser organ-like clusters. These islets contain plasmatocytes, crystal cells and lamellocyte precursors.
Identifier: FBbt:00005496
Parent terms: is a embryonic/larval hemocyte; is a sessile hemocyte

Genes expressed here (3):
- He (Hemese): (third instar larval stage, in situ reporter) PMID:19261847
- Hml (Hemolectin): (pupal stage P5(ii), in situ reporter) PMID:19482944; (prepupal stage P1, in situ reporter) PMID:19482944; 41 more
- Tep1 (Thioester-containing protein 1): (larval stage, in situ reporter)
